Processing And Activation Of SUMO R-HSA-3215018
Homo sapiens, Enrichr library Reactome 2022

Set type: genes taking part in a curated pathway
Resource: https://reactome.org/download-data

Genes (9):
UBA2, SENP5, SUMO2, UBE2I, SENP1, RWDD3, SAE1, SUMO1, SENP2
